# familial hyperinsulinemic hypoglycemia 1

Organism: Homo sapiens
Source: Rat Genome Database disease ontology annotations
Evidence codes: IAGP association of genotype and phenotype; ISS sequence or structural similarity

A hyperinsulinemic hypoglycemia characterized by autosomal recessive inheritance of hyperinsulinemic hypoglycemia that is resistant to diazoxide treatment that has material basis in mutation in the ABCC8 gene on chromosome 11p15.

Genes annotated directly (2):
- HADH (hydroxyacyl-CoA dehydrogenase): IAGP from ClinVar PMID:25741868
- ABCC8 (ATP binding cassette subfamily C member 8): IAGP from ClinVar; IAGP from OMIM; IAGP from ClinVar PMID:10204114; 51 more

Identifier: DOID:0070219
Synonyms: CONGENITAL ISOLATED HYPERINSULINISM; HHF1; HYPERINSULINEMIC HYPOGLYCEMIA DUE TO FOCAL ADENOMATOUS HYPERPLASIA; HYPERINSULINISM, CONGENITAL; HYPERINSULINISM, FAMILIAL, WITH PANCREATIC NESIDIOBLASTOSIS
Parent terms: is a autosomal dominant disease; is a autosomal recessive disease; is a hyperinsulinemic hypoglycemia
